Organism: Mus musculus
Source: MSigDB 2026.2.Mm, Mammalian Phenotype Ontology

Members (108):
- Acsl6 (acyl-CoA synthetase long-chain family member 6)
- Adcyap1 (adenylate cyclase activating polypeptide 1)
- Anxa7 (annexin A7)
- Apoe (apolipoprotein E)
- Aqp4 (aquaporin 4)
- Atm (ataxia telangiectasia mutated)
- Atp7b (ATPase, copper transporting, beta polypeptide)
- C9orf72 (C9orf72, member of C9orf72-SMCR8 complex)
- Cacna2d2 (calcium channel, voltage-dependent, alpha 2/delta subunit 2)
- Calhm2 (calcium homeostasis modulator family member 2)
- Ccl2 (C-C motif chemokine ligand 2)
- Ccl3 (C-C motif chemokine ligand 3)
- Ccr2 (C-C motif chemokine receptor 2)
- Ccr5 (C-C motif chemokine receptor 5)
- Cd200 (CD200 molecule)
- Cd36 (CD36 molecule)
- Chst14 (carbohydrate sulfotransferase 14)
- Clcn2 (chloride channel, voltage-sensitive 2)
- Clcn3 (chloride channel, voltage-sensitive 3)
- Cln3 (CLN3 lysosomal/endosomal transmembrane protein, battenin)
- Cntf (ciliary neurotrophic factor)
- Cp (ceruloplasmin)
- Cx3cr1 (C-X3-C motif chemokine receptor 1)
- Cyp4v3 (cytochrome P450, family 4, subfamily v, polypeptide 3)
- Dhtkd1 (dehydrogenase E1 and transketolase domain containing 1)
- Dock10 (dedicator of cytokinesis 10)
- Dock3 (dedicator of cyto-kinesis 3)
- Drd2 (dopamine receptor D2)
- Egr1 (early growth response 1)
- Egr2 (early growth response 2)
- Eif2b5 (eukaryotic translation initiation factor 2B, subunit 5 epsilon)
- Fam76b (family with sequence similarity 76, member B)
- Foxg1 (forkhead box G1)
- Fzd4 (frizzled class receptor 4)
- Galc (galactosylceramidase)
- Gfap (glial fibrillary acidic protein)
- Gjb1 (gap junction protein, beta 1)
- Gjc2 (gap junction protein, gamma 2)
- Gpr101 (G protein-coupled receptor 101)
- Gpr37l1 (G protein-coupled receptor 37-like 1)
- Grm3 (glutamate receptor, metabotropic 3)
- Grn (granulin)
- H3c2 (H3 clustered histone 2)
- Hepacam (hepatocyte cell adhesion molecule)
- Hgsnat (heparan-alpha-glucosaminide N-acetyltransferase)
- Hivep2 (human immunodeficiency virus type I enhancer binding protein 2)
- Htt (huntingtin)
- Idua (iduronidase, alpha-L)
- Ifnb1 (interferon beta 1, fibroblast)
- Il1r1 (interleukin 1 receptor, type I)
- Il6 (interleukin 6)
- Itga7 (integrin alpha 7)
- Kcnk13 (potassium channel, subfamily K, member 13)
- Kif14 (kinesin family member 14)
- Lep (leptin)
- Lgi4 (leucine-rich repeat LGI family, member 4)
- Lyn (Lyn proto-oncogene, Src family tyrosine kinase)
- Man2c1 (mannosidase, alpha, class 2C, member 1)
- Matr3 (matrin 3)
- Megf10 (multiple EGF-like-domains 10)
- Mfsd2a (MFSD2 lysolipid transporter A, lysophospholipid)
- Mlc1 (megalencephalic leukoencephalopathy with subcortical cysts 1 homolog (human))
- Mpz (myelin protein zero)
- Myd88 (myeloid differentiation primary response gene 88)
- Nap1l1 (nucleosome assembly protein 1-like 1)
- Naxd (NAD(P)HX dehydratase)
- Ndrg2 (N-myc downstream regulated gene 2)
- Neil3 (nei like 3 (E. coli))
- Nfasc (neurofascin)
- Npc1 (NPC intracellular cholesterol transporter 1)
- Nr1h2 (nuclear receptor subfamily 1, group H, member 2)
- Parp1 (poly (ADP-ribose) polymerase family, member 1)
- Pcare (photoreceptor cilium actin regulator)
- Phyh (phytanoyl-CoA hydroxylase)
- Pla2g6 (phospholipase A2, group VI)
- Plat (plasminogen activator, tissue)
- Plg (plasminogen)
- Plp1 (proteolipid protein (myelin) 1)
- Pmp22 (peripheral myelin protein 22)
- Ppt1 (palmitoyl-protein thioesterase 1)
- Prcd (photoreceptor disc component)
- Prelp (proline arginine-rich end leucine-rich repeat)
- Prph2 (peripherin 2)
- Psap (prosaposin)
- Pten (phosphatase and tensin homolog)
- Ptgdr (prostaglandin D receptor)
- Ptger2 (prostaglandin E receptor 2 (subtype EP2))
- Ptpn6 (protein tyrosine phosphatase, non-receptor type 6)
- Pycr2 (pyrroline-5-carboxylate reductase family, member 2)
- Rhbdf2 (rhomboid 5 homolog 2)
- Rsph9 (radial spoke head 9 homolog (Chlamydomonas))
- S1pr5 (sphingosine-1-phosphate receptor 5)
- Sarm1 (sterile alpha and HEAT/Armadillo motif containing 1)
- Sox10 (SRY (sex determining region Y)-box 10)
- Ss18l1 (SS18, nBAF chromatin remodeling complex subunit like 1)
- Stip1 (stress-induced phosphoprotein 1)
- Susd4 (sushi domain containing 4)
- Tenm4 (teneurin transmembrane protein 4)
- Ticam1 (TIR domain containing adaptor molecule 1)
- Tlr2 (toll-like receptor 2)
- Tlr4 (toll-like receptor 4)
- Tnfaip3 (tumor necrosis factor, alpha-induced protein 3)
- Tnfrsf21 (tumor necrosis factor receptor superfamily, member 21)
- Trem2 (triggering receptor expressed on myeloid cells 2)
- Tubb4a (tubulin, beta 4A class IVA)
- Vps54 (VPS54 GARP complex subunit)
- Yap1 (yes-associated protein 1)
- Zfp488 (zinc finger protein 488)

Gene set: MP_ABNORMAL_GLIAL_CELL_PHYSIOLOGY
any functional anomaly of non-neuronal cells of the central nervous system that form the myelin insulation of nervous pathways, guide neuronal migration during development, and exchange metabolites with neurons
Exact source: MP:0003690
